Transcription factor: TFAP2C (transcription factor AP-2 gamma) (part 6 of 11)
Species: Homo sapiens
Database: UniBind robust binding sites
Method: ChIP-seq peaks with a well-placed motif match, within 1000 bases of a transcription start site; from most of the collection's experiments

Genes with a site, most supported first, continued:
MEIOSIN, SIX5, DMWD, PPP5C, AC008622.2, INAFM1, C5AR2, DHX34, ENSG00000288827, KPTN, ENSG00000268061, NOP53, ZNF114, ENSG00000268186, GRWD1, CYTH2, LOC105372430, SPHK2, RPL18, C19orf73, PRMT1, LOC105372435, PTOV1, PTOV1-AS1, NR1H2,
ENSG00000142539, SPIB, AC010325.2, KLK4, KLK6, IGLON5, ENSG00000267905, ZNF613, ZNF347, CACNG7, TTYH1, EPS8L1, DNAAF3, LOC124904795, TMEM86B, ZNF784, ZNF264, ZNF274, RNF225, ZNF584, ZNF324, ZNF446, LOC105373346, TMEM18, TMEM18-DT,
TRAPPC12, RNASEH1, RNASEH1-DT, ENSG00000286905, RPS7, LOC124907726, ENSG00000290050, MBOAT2, LOC105373422, NTSR2, DDX1, CYRIA, TTC32, ENSG00000271991, WDR35, WDR35-DT, AC012065.1, KLHL29, POMC, ENSG00000217643, ADGRF3, TMEM214, OST4, ZNF513, BABAM2,
RBKS, BABAM2-AS2, LOC100505774, CLIP4, ALK, YPEL5, CAPN13, GALNT14, SLC30A6, STRN, ENSG00000285925, ENSG00000235586, MAP4K3-DT, THUMPD2, LINC01819, ENSG00000276048, PPP1R21, ENSG00000272663, ENSG00000290071, BCL11A, TMEM17, VPS54, ENSG00000288932, LGALSL, ENSG00000223935,
AFTPH, MIR4434, LINC02579, SPRED2, LINC01829, PPP3R1-AS1, AC017083.1, APLF, FBXO48, ADD2, LOC105374796, ENSG00000257800, LBX2-AS1, AC104135.1, MRPL19, TGOLN2, ENSG00000290110, GGCX, RNF181, ENSG00000288858, C2orf68, CHMP3-AS1, RMND5A, RNU2-63P, LOC105374852,
THNSL2, IGKC, ZNF2, ENSG00000289685, LINC03052, ENSG00000291126, ASTL, STARD7, ENSG00000204685, TMEM131, VWA3B, ENSG00000289077, NPAS2, MIR5696, CREG2, IL1R1, IL18R1, LINC01102, ENSG00000230690, ENSG00000234177, LINC01159, CCDC138, EDAR, ENSG00000259863, ZC3H6,
SLC35F5, DPP10, DPP10-AS1, LINC01101, RNU4ATAC, ENSG00000265451, CLASP1, NIFK-AS1, AC012306.2, LINC02572, ENSG00000286957, LINC01856, MED15P3, TOMM40P4, GPR39, TMEM163, CCNT2, ENSG00000224043, CXCR4, EPC2, LYPD6, PRPF40A, PKP4, CCDC148, PKP4-AS1,
BAZ2B-AS1, CD302, AC009961.4, TANK, ENSG00000224467, LINC01806, GCA, GRB14, BBS5, ENSG00000251569, PPIG, METTL5, HAT1, ENSG00000279884, CHN1, ZNF385B, MIR1258, GULP1, SLC40A1, AKAP19, NAB1, AC006460.2, HECW2, C2orf69, LOC101927687,
TYW5, MAIP1, KCTD18, AOX1, CLK1, FLACC1, AC080075.1, PPIAP68, FAM237A, CREB1, ENSG00000223725, PLEKHM3, UNC80, FN1, ENSG00000230695, SMARCAL1, ENSG00000235042, IGFBP2, PLCD4, MIR375, SGPP2, FARSB, WDFY1, ENSG00000286239, AGFG1,
MIR5703, PID1, ENSG00000279964, SPATA3, C2orf72, NUCLEOLIN, PDE6D, ENSG00000204121, HJURP, LOC101927896, MLPH, RAB17, RAB17-DT, SCLY, ILKAP, TWIST2, RNPEPL1, MTERF4, ENSG00000289253, FAM240C, SRXN1, PSMF1, AL110114.1, AL117335.1, CPXM1,
OXT, SPEF1, CENPB, RNF24, PRNT, PCNA, CHGB, BMP2, AL354824.1, KIF16B, DZANK1, POLR3F, RBBP9, SMIM26, ENSG00000284776, DTD1-AS1, INSM1, ENSG00000289431, THBD, LINC01431, CST3, ENSG00000282870, FRG1BP, REM1, ENSG00000289875,
ID1, TM9SF4, POFUT1, PLAGL2, C20orf203, COMMD7, ENSG00000285382, EIF2S2, ITCH, ENSG00000289720, DYNLRB1, GGT7, MMP24, RBM39, ENSG00000289872, LOC124904972, PHF20, AL035420.3, AAR2, MYL9, GHRH, AL109614.1, ENSG00000285144, LOC149684, SNORA71D,
SACK1D, TOP1, FITM2, SERINC3, RIMS4, PABPC1L, KCNS1, CDH22, LOC101927377, ENSG00000289329, RNU6-563P, SULF2, ARFGEF2, B4GALT5, BCAS1, CYP24A1, ENSG00000289199, APCDD1L, APCDD1L-DT, ENSG00000228340, ENSG00000174403, TCFL5, AL096828.5, TNFRSF6B, DNAJC5,
RGS19, LOC102724159, ENSG00000233480, MRPL39, LTN1, CCT8, CFAP298, CFAP298-TCP10L, IFNAR1, ENSG00000289238, ENSG00000289939, KCNE1, ENSG00000159216, LOC105369306, CHAF1B, RIPPLY3, PIGP, LINC00323, BACE2, UMODL1-AS1, RSPH1, RSPH1-DT, AP001628.2, WDR4, UBE2G2,
ENSG00000236519, ADARB1, ENSG00000289224, COL6A1, MCM3AP, YBEY, PRMT2, TMEM121B, LINC01664, ENSG00000229492, LINC00896, AC007663.4, ZNF74, SNAP29, PI4KA, AIFM3, SLC7A4, ENSG00000291240, UBE2L3, TOP3B, ENSG00000224277, GUSBP11, ENSG00000290440, AP000350.6, SGSM1,
ENSG00000275942, TBC1D10A, PATZ1, IFT27, IL2RB, ENSG00000235237, LOC100506271, MFNG, PDXP, MIR4534, KCNJ4, DNAL4, APOBEC3B, APOBEC3H, PDGFB, RPS19BP1, TMA7B, CHADL, RANGAP1, ZC3H7B, POLR3H, CCDC134, MCAT, TSPO, SAMM50,
RTL6, LINC00229, SMC1B, RIBC2, ENSG00000241990, LINC00898, EPIC1, TUBGCP6, DENND6B, CIMAP1B, MAPK8IP2, ENSG00000251322, SETMAR, LMCD1, CAV3, FANCD2, ENSG00000291078, HRH1, TSEN2, TMEM40, GRIP2, SH3BP5, DPH3, OXNAD1, RARB,
NGLY1, TGFBR2, KLHL25P1, ENSG00000288926, OSBPL10, ZNF860, CNOT10, UBP1, MLH1, EPM2AIP1, CTDSPL, ITGA9-AS1, ENSG00000290076, XYLB, GORASP1, TTC21A, PGAM1P3, RPL14, HHATL, POMGNT2, C3orf86P, ZKSCAN7, EXOSC7, ZDHHC3, CCDC12,
SCAP, CAMP, TREX1, TUSC2, CACNA2D2, MANF, ENSG00000288988, ENSG00000173366, WDR82, ACTR8, AC115282.2, RPS10P10, THOC7, KBTBD8, AC020655.1, FRMD4B, MITF, GPR27, ENSG00000285708, PROK2, LOC105377156, PDZRN3, ENSG00000278934, LSP1P2, ENSG00000242953,
ST3GAL6, ENSG00000239445, DCBLD2, COL8A1, FILIP1L, TBC1D23, AC129803.1, NXPE3, ENSG00000242759, DUBR, CIP2A, DZIP3, PLCXD2, LOC105374042, RMP64, NEPRO-AS1, B4GALT4, ARHGAP31, FSTL1, STXBP5L, AC072026.2, ILDR1, MYLK, SNX4, ZXDC,
ENSG00000280053, MIR6825, SEC61A1, CFAP92, H1-8, FAM86HP, PIK3R4, RYK, ENSG00000240006, EPHB1, STAG1, STAG1-DT, ARMC8, NMNAT3, RASA2, AGTR1, SELENOT, CLRN1, ENSG00000239265, RAP2B, MFSD1, AC080013.5, C3orf80, IL12A-AS1, EIF5A2,
GNB4, RPL29P34, PEX5L, ATP11B, ENSG00000240063, MCF2L2, LINC02054, TMEM41A, TMEM41A-DT, SENP2, DNAJB11, TBCCD1, ENSG00000283390, RNU6-1105P, GPS2P2, ENSG00000289971, LPP-AS2, ENSG00000234076, CLDN1, MB21D2, PLAAT1, HES1, TMEM44, ENSG00000229334, RNU7-18P,
LINC00885, ENSG00000289219, SLC51A, PIGX, CEP19, ZNF718, ENSG00000289983, NICOL1, POLN, HAUS3, ENSG00000290263, ENSG00000286176, ENSG00000287331, AC097382.3, ENSG00000290015, HTRA3, AC105345.1, CPZ, ENSG00000284648, ZNF518B, ENSG00000287154, HS3ST1, ENSG00000287778, CPEB2, CC2D2A,
LAP3, MED28, MED28-DT, ENSG00000289201, PGM2, WDR19, ENSG00000249207, RHOH, NSUN7, ENSG00000287182, ATP8A1, ENSG00000260519, KCTD8, NFXL1, OCIAD2, USP46, ERVMER34-1, FIP1L1, ENSG00000282278, LNX1, CHIC2, TMEM165, SRD5A3-AS1, COX18, ENSG00000250339,
ENSG00000289586, PRDM8-AS1, TMEM150C, COPS4, PLAC8, ENSG00000250677, WDFY3, WDFY3-AS2, PKD2, TIGD2, SNCA, ENSG00000289532, RAP1GDS1, TSPAN5, ENSG00000260641, ENSG00000249055, AC019131.1, DAPP1, PPP3CA-DT, SLC39A8, TET2, PPA2, ARHGEF38, ENSG00000250522, SGMS2,
HADH, GAR1, GAR1-DT, MIR302CHG, ARSJ, PRDM5, QRFPR, AFG2A, NUDT6, AC108052.1, INPP4B, ENSG00000245112, HHIP, SLC10A7, ENSG00000288998, ARFIP1, TIGD4, GUCY1A1, GLRB, TRIM61, DDX60, CBR4, ENSG00000251445, ENSG00000198948, HAND2-AS1,
SPATA4, SLC25A4, PDLIM3, RNA5SP175, SDHA, ENSG00000286001, LINC02236, MARCHF6, MARCHF6-DT, ENSG00000249774, GOLPH3, ENSG00000272086, SUB1, GDNF, RIMOC1, CCL28, PAIP1, PELO, ITGA1, PELO-AS1, NDUFS4, ENSG00000288957, SNX18, MIER3, ELOVL7,
SMIM15, ENSG00000251279, IPO11, RNF180, SREK1IP1, CWC27, ENSG00000229666, ENSG00000251604, BTF3, ENSG00000272525, ENSG00000289639, AGGF1, ENSG00000285000, MTX3, FAM151B-DT, ATG10, XRCC4, TMEM167A, TMEM161B, TMEM161B-DT, ENSG00000245526, POLR3G, MBLAC2, LYSMD3, SLF1,
KIAA0825, AC025766.1, RHOBTB3, FBXL17, ENSG00000286503, FER, SLC25A46, ENSG00000224032, SNORA13, APC, FEM1C, LVRN, CSNK1G3, ENSG00000288766, ENSG00000250602, ISOC1, FNIP1, ENSG00000273217, ACSL6-AS1, SLC22A5, MIR3936HG, LINC02863, AFF4, AFF4-DT, TCF7,
SKP1, LINC02900, AC034206.1, CXCL14, LOC107986453, TGFBI, SPOCK1, REEP2, EGR1, CXXC5, PSD2, ENSG00000250692, NRG2, CYSTM1, HBEGF, SRA1, VTRNA1-2, AC005618.1, CSNK1A1, RNU6-588P, TCOF1, RPS14, ENSG00000254333, ENSG00000253852, GPX3,
LSM11, FBLL1, FOXI1, LINC01366, ENSG00000288615, ENSG00000253445, BNIP1, ENSG00000253172, LINC01411, ENSG00000251670, MIR4634, FAF2, SNCB, DDX41, MGAT4B, CNOT6, SCGB3A1, MYLK4, SERPINB1, NQO2, NQO2-AS1, ENSG00000272277, FAM50B, FAM217A, TEX56P,
SSR1, AL138885.2, AL138885.3, MAK, GCM2, ENSG00000235051, ELOVL2, ELOVL2-AS1, AL139807.1, NOL7, ENSG00000261071, JARID2-AS1, ATXN1, CAP2, ENSG00000272269, NHLRC1, TPMT, KDM1B, ID4, AL022726.1, ALDH5A1, GMNN, U91328.2, H2BC4, H1-4,
ENSG00000289117, H4C5, BTN2A1, ENSG00000290055, GUSBP2, RPL10P2, ZNF391, H1-5, AL358933.1, ZSCAN16-AS1, ZKSCAN4, PGBD1, ENSG00000229068, PPP1R18, ENSG00000237923, HLA-B, ENSG00000271581, MSH5, CLIC1, MSH5-SAPCD1, HSPA1A, HSPA1L, WHR1, DXO, HLA-DMA,
ENSG00000248993, AL645941.1, ZBTB22, ENSG00000288879, SNRPC, RPL10A, CLPS, MAPK14, KCTD20, PXT1, STK38, SRSF3, CDKN1A, DINOL, CCDC167, DAAM2-AS1, LRFN2, UNC5CL, ADCY10P1, AL031778.1, C6orf132, GUCA1A, GNMT, DNPH1, RSPH9,
AL136131.2, CDC5L, RUNX2, ENPP5, RCAN2, ADGRF5, GSTA4, RN7SK, COL21A1, ENSG00000276576, KIAA1586, ZNF451, ENSG00000289911, FAM135A, FAM135A-AS1, SDHAF4, KHDC1-AS1, ENSG00000243501, SENP6, HMGN3, ELOVL4, LOC124901351, UBE3D, NT5E, FUT9,
PREP, ENSG00000286084, PRDM1, LINC02532, RPS24P12, SEC63, ENSG00000272476, CDK19, SLC60A2-DT, NKAIN2, PTPRK, SLC18B1, ENSG00000223586, LOC128092253, LINC01010, PDE7B, REPS1, FUCA2, RAB32, STXBP5-AS1, PPIL4, ENSG00000285889, ULBP2, ULBP1, CCDC170,
AL080276.2, ENSG00000288520, LOC101928868, TFB1M, FNDC1, FNDC1-AS1, MAP3K4, MAP3K4-AS1, MIR3939, DACT2, SMOC2, ENSG00000223485, LINC03014, LINC03015, LOC116435278, PRKAR1B, DNAAF5, AC073957.1, CHLSN, MICALL2, ENSG00000225981, INTS1, MAD1L1, EIF3B, AMZ1,
RBAKDN, SLC29A4, AC006483.2, CYTH3, FAM220A, SMIM10L3, RAC1, RPA3, UMAD1, ENSG00000283549, TMEM106B, SCIN, LOC107986768, CCDC126, FAM221A, AC006026.3, HOXA-AS3, HOXA7, HOXA13, ENSG00000243766, TRIL, ENSG00000225264, DPY19L2P3, WIPF3, SCRN1,
ZNRF2, GARS1, RP9P, ENSG00000287249, ENSG00000290084, TRG-AS1, TRGV7, AMPH, POLM, OGDH, CCM2, NACAD, IGFBP3, C7orf57, RNF138P2, EGFR, CCT6A, PSPH, CHCHD2, ENSG00000249319, TPST1, ENSG00000289015, RABGEF1, AC027644.3, TMEM248,
SBDS, TYW1B, SBDSP1, FZD9, AC099398.1, PMS2P3, POR, MIR4651, YWHAG, UPK3B, RSBN1L, APTR, PCLO, DMTF1, DMTF1-AS1, DBF4, SLC25A40, CDK14, FZD1, PEX1, RBM48, CDK6, PON2, KPNA7, ZBED8L,
TRIM4, COPS6, MBLAC1, AC073842.2, ENSG00000292277, ENSG00000290682, PPP1R35, PPP1R35-AS1, AGFG2, TFR2, AC005096.1, PSMC2, DLD, LOC128031837, ENSG00000288640, CAV2-DT, CAPZA2, PTPRZ1, WASL, WASL-DT, PRRT4, CALU, SMO, UBE2H, ENSG00000244036,
RNU6-92P, WDR91, TRIM24, KIAA1549, HIPK2, TBXAS1, KDM7A, KDM7A-DT, NDUFB2, NDUFB2-AS1, GSTK1, ZNF467, SSPOP, ZNF775-AS1, CHPF2, ENSG00000241456, RHEB, ACTR3B, ENSG00000289146, UBE3C, PTPRN2, AC004863.1, LINC03021, MCPH1, MCPH1-DT,
AGPAT5, ENSG00000249898, FAM66E, ENSG00000291048, ENSG00000253695, PINX1, TDH-AS1, FGF20, ASAH1, ENSG00000245281, ATP6V1B2, XPO7, LGI3, EGR3, RHOBTB2-AS1, LOC254896, ENSG00000284956, ENTPD4, AC107373.2, TRIM35, CLU, ENSG00000253560, PPP2CB, TEX15, SNORD13,
UNC5D, ERLIN2, LOC102723701, ENSG00000233170, RAB11FIP1, TM2D2, GOLGA7, ENSG00000271938, ENSG00000289603, IKBKB, IKBKB-DT, SLC20A2, SMIM19, ENSG00000289275, ENSG00000253455, ENSG00000253702, TCEA1, LYPLA1, XKR4, RPS20, SNORD54, ENSG00000253603, BPNT2, NSMAF, ENSG00000251396,
CHD7, PKIA, ZC2HC1A, ENSG00000286675, MIR5708, ZNF704, ENSG00000290914, IMPA1, ZFAND1, CHMP4C, WWP1, RIPK2, PARAIL, DECR1, RAD54B, MTERF3, SDC2, VPS13B, VPS13B-DT, FBXO43, SPAG1, ANKRD46, ENSG00000202360, ENSG00000253633, RPL5P24,
SLC25A32, DCAF13, AC021237.1, LINC00536, ENSG00000281641, SAMD12, TNFRSF11B, MAL2, COL14A1, ENSG00000253819, AC068228.3, C8orf76, FER1L6-AS1, AC100871.2, SQLE, SQLE-DT, EFR3A, LOC101927845, AC040914.1, ENSG00000232722, LY6K, ENSG00000253196, LY6E, ENSG00000247317, LY6S-AS1,
LOC100310756, ENSG00000255050, AC105219.2, ENSG00000204791, GPAA1, SCRT1, AC233992.3, SLC39A4, ZFTRAF1, AC084125.1, TMEM276, DOCK8, SLC1A1, RCL1, RANBP6, GLDC, MAHAC, LINC02851, KDM4C, PTPRD, RNU6-319P, MLLT3, KLHL9, MIR31HG, MTAP,
ENSG00000264545, CDKN2B, ELAVL2, ENSG00000270542, DCAF12, SIGMAR1, IL11RA, LOC101926948, NPR2, GNE, ZCCHC7, LOC105376034, GRHPR, LOC105376060, ADGRF5P1, ENTREP1, NMRK1, OSTF1, LINC02872, IARS1, ENSG00000204352, ENSG00000290685, PHF2, AL161729.1, ERCC6L2-AS1,
ERCC6L2, PRXL2C, NANS, TRIM14, GABBR2, SEC61B, ALG2, ENSG00000255145, STX17, FSD1L, TMEM38B, ENSG00000289987, SVEP1, SUSD1, SNX30, SNX30-DT, ZFP37, ENSG00000285115, SLC31A2, ENSG00000282897, STRBP, NEK6, ADGRD2, RPL35, ARPC5L,
PPP6C, MAPKAP1, AK1, DPM2, ENSG00000234771, URM1, MIR219A2HG, AL161785.2, TOR1A, C9orf78, USP20, GPR107, ENSG00000289226, AL157938.4, PLPP7, ENSG00000289000, TTF1, BARHL1, MIR548AW, CEL, RALGDS, SURF6, SARDH, LOC101928525, KCNT1,
QSOX2, CARD9, ENSG00000289701, SNAPC4, AGPAT2, CCDC183, ENSG00000148362, ENSG00000255585, GTPBP6, ENSG00000289620, CD99, PRPS2, TMSB4X, ASB9, CA5B, REPS2, BCLAF3, MAP7D2, CXorf58, APOO, RPGR, BCOR, ATP6AP2, KRABD4, WAS,
GPR173, TSPYL2, HUWE1, AR, STARD8, FOXO4, RTL5, SLC16A2, RLIM, TBX22, KLHL4, XKRX, TCEAL8, TCEAL1, MORF4L2, ENSG00000231154, FAM199X, ENSG00000237863, IRS4, CHRDL1, HTR2C, KLHL13, RPL39, LOC107985694, UPF3B,
LAMP2, C1GALT1C1, APLN, ZNF280C, ARHGAP36, FRMD7, GPC3, MTMR1, GABRE, AC245140.3, VBP1, AL645608.2, MIR200A, INTS11, CPTP, DVL1, MXRA8, NDUFB4P8, LINC01770, ENSG00000286989, PLCH2, ENSG00000225931, PRXL2B, CHD5, AL139424.3,
PEX14, ENSG00000272078, ENSG00000215785, MTOR, MIIP, ZBTB17, ENSG00000227959, AL451042.1, ENSG00000237276, ENSG00000186301, RNU1-2, KLHDC7A, HTR6, UBXN10, VWA5B1, RAP1GAP, USP48, C1QC, ELOA-AS1, CNR2, SRSF10, NCMAP, ENSG00000264443, AL020996.3, ENSG00000223624,
TRIM63, CEP85, SH3BGRL3, AL512408.1, GPR3, IFI6, DNAJC8, SNHG3, RAB42, TAF12, GMEB1, AL136115.3, KPNA6, RBBP4, TSLIG1, AL513327.1, AGO1, GRIK3, MIR6732, EPHA10, LINC02811, ZMPSTE24, ENSG00000259943, ZFP69, SLFNL1-AS1,
ENSG00000285728, ENSG00000233708, ENSG00000288955, AC099795.1, BTBD19, PRDX1, NSUN4, AL135960.1, RPL21P25, AGBL4, FAF1, TXNDC12, BTF3L4, COA7, ENSG00000230138, TCEANC2, TMEM59, MIR4781, ENSG00000260971, ENSG00000290013, LINC02777, HOOK1, MIR6068, DIRAS3, ARL5AP3,
DEPDC1, DEPDC1-AS1, AL353771.1, ANKRD13C, ANKRD13C-DT, LRRIQ3, FPGT, FPGT-TNNI3K, GIPC2, AC104454.2, ZNHIT6, ODF2L, LINC01140, ENSG00000286758, LRRC8D, ENSG00000272931, EPHX4, ENSG00000289483, DR1, ENSG00000223745, DPYD, MIR137HG, MIR137, MIR2682, RNPC3,
RNPC3-DT, ENSG00000280186, HENMT1, AL160171.1, GSTM4, CSF1, KCNC4-DT, LAMTOR5, KCNA3, CHI3L2, AL356387.1, ENSG00000232240, WDR77, ATP5PB, NUTF2P4, SYT6, SLC22A15, RNU6-817P, AL390066.1, ANKRD35, HJV, LOC128071544, AC241644.3, RNVU1-21, MIR5087,
ENSG00000289614, LOC124904411, CIART, TARS2, RN7SL600P, ENSA, LOC112268239, SELENBP1, TUFT1, AL365436.2, C2CD4D, S100A11, ENSG00000238279, RAB13, ENSG00000285641, IL6R-AS1, PBXIP1, EFNA4, EFNA4-EFNA3, EFNA1, THBS3, GON4L, SYT11, RXFP4, LOC105371729,
TMEM79, SMG5, AL139130.1, BCAN, AL590666.1, PEAR1, KIRREL1, DUSP23, ENSG00000279430, IGSF9, COPA, NCSTN, ENSG00000254706, CCDC190, ENSG00000224358, MPZL1, SFT2D2, PRRC2C, DARS2, CENPL, RABGAP1L-DT, ENSG00000227141, QSOX1, KIAA1614, AL358393.1,
RGS8, COLGALT2, LOC100129573, TPR, ODR4, LINC00862, ASCL5, ENSG00000286600, SHISA4, AL691482.3, SOX13, REN, ENSG00000226330, MDM4, SLC60A1, LOC124900428, IL19, CD34, ENSG00000284237, IRF6, ENSG00000289700, ESRRG, RRP15, SLC30A10, BROX,
AIDA, WDR26, DNAH14, PRSS38, IBA57-DT, RAB4A, RAB4A-AS1, RN7SKP276, ENSG00000287450, ENSG00000286263, LNCATV, GPR137B, AL359921.2, ENSG00000225401, TFB2M, CNST, AHCTF1, LINC02897, ENSG00000290683, TRIM58, AL139280.2, ENSG00000289882, LOC105376387, CAMK1D, AL353586.1,
SEPHS1, ENSG00000289585, BEND7, ENSG00000227175, ENSG00000234091, PLXDC2, LOC124902388, LINC02643, MIR1915HG, C10orf67, C10orf67-AS1, ENSG00000277563, ABI1, LRRC37A6P, ENSG00000290843, RNU6-1067P, LINC00837, AL359532.1, ENSG00000233825, GJD4, LINC02633, AC245041.2, ENSG00000279822, CISD1, LINC00845,
TMEM26, TMEM26-AS1, CABCOCO1, ARID5B, REEP3, ATOH7, UNC5B, VSIR, MIR4676, ENSG00000237139, POFUT4, ENSG00000279689, NDST2, ENSG00000272916, CAMK2G, ZNF503, ZNF503-AS2, LOC124902568, PPIF, PLAC9, AL359195.1, NRG3, AL096706.1, CDHR1, WAPL,
WAPL-DT, ENSG00000272734, AL136982.7, NUTM2A-AS1, LINC00863, STAMBPL1, CH25H, FRA10AC1, AL355490.2, RRP12, ANKRD2, ABCC2, BLOC1S2, ENSG00000288844, LBX1-AS1, POLL, DPCD, GBF1, ACTR1A, CALHM2, ENSG00000234699, SH3PXD2A-AS1, SH3PXD2A, GSTO2, CFAP58,
CFAP58-DT, SORCS1, DUSP5, ACSL5, TCF7L2, LOC124900297, ADRB1, VWA2, TAF9BP2, MIR4681, SEC23IP, WDR11, WDR11-DT, ENSG00000285955, LINC02641, EDRF1, EDRF1-DT, AL158835.2, INSYN2A, ENSG00000283141, EBF3, AL162274.1, DPYSL4, ENSG00000232903, LINC01168,
ENSG00000230306, ENSG00000254536, AL161645.1, AL161645.2, LOC124906938, LRRC56, AC091196.1, IFITM10, ENSG00000230834, LSP1, AC051649.1, MIR483, COX6CP18, CARS1, AC108448.3, AC109309.1, FAM86GP, TRIM68, ARFIP2, TIMM10B, ENSG00000283977, TPP1, AC091564.6, AC091564.5, DCHS1,
MRPL17, AC079296.2, RNU6ATAC33P, AMPD3, LOC124902629, ENSG00000289919, ENSG00000254680, SPON1, COPB1, CALCA, PLEKHA7, SAAL1, ENSG00000255254, MRGPRX8P, ENSG00000270607, MPPED2, ENSG00000281880, WT1-AS, ENSG00000278822, KIAA1549L, ENSG00000284969, LMO2, CAT, ENSG00000255427, LRP4,
MIR4487, UBE2L6, YPEL4, GLYATL1, MRPL16, ZP1, SLC15A3, TMEM138, CYB561A3, ENSG00000255947, SNORA57, CSKMT, ENSG00000255432, C11orf98, NXF1, SNORD27, CHRM1, NUDT22, PYGM, BATF2, SAC3D1, PCNX3, OVOL1-AS1, AP001107.3, CD248,
GRK2, POLD4, TBC1D10C, CORO1B, NDUFV1-DT, TBX10, FAM86C2P, NDUFS8, GLTC1, PPP6R3, ENSG00000260877, AP003555.1, XNDC1N, XNDC1N-ZNF705EP-ALG1L9P, ANAPC15, AP002815.1, AP001922.3, TENM4-AS1, DDIAS, RAB30-DT, MIR3166, CTSC, LOC101929174, GRM5, MED17,
VSTM5, SRSF8, MIR1260B, TRPC6, KIAA1191P2, ENSG00000255403, CUL5, AP003307.1, ACAT1, AP002433.1, NPAT, ATM, DDX10, LOC124902752, LOC102723966, MIR34C, MIR34B, CFAP68, FDXACB1, ENSG00000258529, NCAM1, ANKK1, LOC101928940, RBM7, C11orf71,
ENSG00000255663, ENSG00000235910, BACE1-AS, FXYD6, ENSG00000263873, SC5D, UBASH3B, FYRD1, CCDC15, CCDC15-DT, PKNOX2, PKNOX2-DT, EI24, DDX25, ENSG00000257271, KIRREL3-AS3, MIR6090, ENSG00000289223, ENSG00000254842, IGSF9B, SLC6A12, PRMT8, ENSG00000276718, VAMP1, CD4,
GPR162, ENSG00000255734, GPR19, RPL37AP9, ARHGDIB, ENSG00000256879, CMAS, ST8SIA1, AC022509.3, AC022509.4, CCDC91, AC022364.1, ERGIC2, TMTC1, DDX11, DDX11-AS1, ENSG00000291250, ADAMTS20, TWF1, SLC38A1, TMEM106C, ENSG00000279840, PFKM, OR11M1P, RND1,
PRKAG1, FAIM2, AQP5-AS1, ASIC1, MIR1293, DIP2B, TMDD1, AC025259.1, KRT7, KRT86, ENSG00000258253, ENSG00000241146, ATP5MC2, HOXC4, ENSG00000273046, COPZ1, PPP1R1A, NEUROD4, OR6C70, MMP19, SLC39A5, ANKRD52, GLS2, ENSG00000285528, LOC390332,
INHBE, MARS1, MBD6, LINC03235, ATP23, DPY19L2, KICS2, ENSG00000243024, ENSG00000225422, AC020656.2, YEATS4, MYRFL, PTPRB, AC011601.1, LINC02882, ATXN7L3B, OSBPL8, ENSG00000257526, AC091214.1, GALNT4, ENSG00000270344, POC1B-GALNT4, KRT19P2, ENSG00000289510, TMPO,
TMPO-AS1, ANKS1B, AC078916.1, ANO4, ASCL1, APPL2, AC078874.1, AC079174.1, SVOP, ENSG00000279630, ACACB, RNU4-32P, MIR4497, ANKRD13A, ENSG00000280426, ATP2A2, PPTC7, TCTN1, AC073575.2, AC078880.1, AC012157.2, AC079384.1, FBXO21, KSR2, RPLP0,
PXN-AS1, C12orf43, LOC124900320, ENSG00000223538, LOC124903037, LINC01089, B3GNT4, VPS33A, ENSG00000256861, ZCCHC8, AC127002.2, ENSG00000280138, OGFOD2, ENSG00000256028, TMED2, ENSG00000247373, DNAH10, ZNF664, ENSG00000274874, ENSG00000279087, TMEM132C, AC055717.2, RIMBP2, ENSG00000256810, ENSG00000230294,
SFSWAP, AC138466.1, AC148477.2, ENSG00000280311, MPHOSPH8, GJB6, TNFRSF19, ENSG00000289332, MTMR6, NUP58, AL590787.1, ATP8A2, GTF3A, RNU6-53P, MTUS2, SLC7A1, LINC00297, USPL1, ENSG00000237879, TEX26-AS1, RFC3, EPSTI1, ENSG00000225727, ENSG00000214455, COG3,
LRCH1, MED4, MLNR, CAB39L, SETDB2, PHF11, ENSG00000244471, ENSG00000279754, UCHL3, ENSG00000261553, FBXL3, MYCBP2-AS1, AC001226.1, ENSG00000225530, DZIP1, TMTC4, ENSG00000289594, ENSG00000289354, ENSG00000289904, PIP4P1, RNASE6, AP1G2, DHRS2, IRF9, CHMP4A,
ENSG00000254692, SDR39U1, ENSG00000258744, RPS27AP4, ARHGAP5, ENSG00000258655, NPAS3, EAPP, PPP2R3C, RN7SL1, RTRAF, PTGDR, LGALS3, PELI2, MTHFD1, ENSG00000234911, ENSG00000289290, LINC02324, ARG2, ZFYVE26, AL133313.1, ENSG00000259033, TTC9-DT, ENSG00000259115, ENSG00000275630,
RGS6, PSEN1, SYNDIG1L, RPS6KL1, GTF2A1-AS1, LINC02317, TC2N, TRIP11, UBR7, GON7, AL049839.3, LINC02279, SNHG10, GLRX5, BDKRB2, ENSG00000258691, ENSG00000258793, ZNF839, LINC00605, RAP2CP1, AL512357.2, MIR4710, VESTAR, LOC124903398, AL512356.5,
CRIP1, TMEM121, IGHV3-52, ENSG00000259098, NIPA1, SNRPN, GABRG3, ENSG00000256951, ENSG00000291058, ENSG00000291258, LCIIAR, TJP1, TRPM1, OTUD7A, NOP10, NUTM1, DPH6, DPH6-DT, ENSG00000259280, RASGRP1, ENSG00000175779, FSIP1, LOC105370941, AC013356.2, AC091045.1,
KNL1, DNAJC17, ZFYVE19, PPP1R14D, SPINT1, SPINT1-AS1, LTK, ENSG00000259838, CAPN3, ENSG00000260282, PDIA3, CATSPER2P1, TMOD3, GNB5, ENSG00000259577, MYO5C, ENSG00000261265, ALDH1A2, MINDY2-DT, ENSG00000259353, ENSG00000259738, ENSG00000259238, ICE2, RORA-AS1, C2CD4A,
ENSG00000259370, AC103740.2, ZNF609, CILP, RAB11A, LCTL, SKOR1, ANP32A, LINC02205, GRAMD2A, ADPGK, ADPGK-AS1, NPTN-IT1, INSYN1, AC023300.1, CPLX3, ULK3, ENSG00000260483, TRCG1P, AC105137.2, AC027243.1, TBC1D2B, SH2D7, CHRNB4, ABHD17C,
HDGFL3, NMB, LINC01586, RN7SL346P, ST8SIA2, MCTP2, FAM169BP, ENSG00000259341, AC090907.1, RGS11, MRPL28, RHOT2, Z92544.2, WDR24, MIR662, GNG13, PERCC1, ENSG00000278987, NOXO1, SNORD60, ENSG00000281010, DNASE1L2, AC009065.1, AC106820.6, NTN3,
AMDHD2, PRSS33, PAQR4, IL32, GLIS2-AS1, VASN, NAGPA, TMEM114, NUBP1, ENSG00000289073, AC009121.4, RSL1D1, ENSG00000263307, AC007216.2, MIR193B, RRN3, ENSG00000260735, XYLT1, RPS15A, TMC7, CCP110, GPR139, DCUN1D3, CCNYL7, PALB2,
DCTN5, CHP2, LOC124903670, NUPR1, ENSG00000284685, ENSG00000198106, ENSG00000289029, SLC7A5P1, ENSG00000288632, GDPD3, ENSG00000261416, ZNF747, ZNF747-DT, ENSG00000261459, PYDC1, COX6A2, AC026471.5, CLUHP3, MIR6771, AC026462.4, MT1M, DOK4, MMP15, CSNK2A2, ENSG00000246898,
CMTM3, CIAO2B, ENSG00000289415, TRADD, FBXL8, GFOD2, THAP11, DUS2, DDX28, LOC124903808, WWP2, COG4, SF3B3, VAC14, CALB2, TAT-AS1, ZFHX3-AS1, ENSG00000279591, MLKL, RPS4Y1P1, LOC100506281, TMEM231, AC025287.2, MON1B, VAT1L,
AC079414.3, ENSG00000279681, WFDC1, AC092275.1, GSE1-AS1, RN7SL381P, COX4I1, EMC8, IRF8, LINC01082, MTHFSD, FLJ30679, FOXC2, GALNS, TRAPPC2L, TIMM22, INPP5K, PITPNA-AS1, RN7SL105P, SERPINF1, DPH1, MIR212, PAFAH1B1, AC005696.1, PELP1,
PELP1-DT, RN7SL784P, ZFP3, ZFP3-DT, ZNF594, ZNF594-DT, ENSG00000274114, ENSG00000290366, ALOX12P2, ENSG00000289977, DVL2, YBX2, NEURL4, TMEM256, ENSG00000262481, TNFSF13, AC016876.3, ATP1B2, EFNB3, SCARNA21, KCNAB3, KRABD2, AC135178.4, STX8, AC118755.1,
ENSG00000289964, COX10, COX10-DT, PMP22, TTC19, ZSWIM7, PIGL, CENPV, ZNF624, AC098850.2, NEK4P2, ENSG00000290698, FLCN, ENSG00000264187, MED9, AC020558.6, SREBF1, GID4, ATPAF2, DRG2, AC087164.1, LINC01563, TMEM11, TMEM11-DT, KCNJ12,
LOC124903956, LOC112267992, KRT18P55, UNC119, NUFIP2, TEFM, ZNF207, MIR632, CDK5R1, TMEM98, ENSG00000278860, CCT6B, ZNF830, ENSG00000267321, LOC105371749, GGNBP2, RPL23, SNORA21, MIR6779, LRRC37A11P, ENSG00000266013, FBXL20, AC005288.1, STARD3, CCR7,
ENSG00000264488, TBC1D3P7, KRT16, HAP1, KAT2A, KCNH4, GHDC, STAT5A, ATP6V0A1, COASY, VPS25, RPL27, IFI35, ETV4, SLC4A1, AC003043.2, RNU6-453P, SLC25A39, LOC124904009, GJC1, C1QL1, AC040934.1, SCRN2, PRR15L, CDK5RAP3,
SKAP1, HOXB2, HOXB7, UBE2Z, ENSG00000248278, ENSG00000250282, HLF, AC015813.1, MPO, TBC1D3P1-DHX40P1, LOC105371848, HEATR6, ENSG00000267416, CA4, AC005746.3, CSHL1, PRR29-AS1, SMURF2, AMZ2P1, CACNG1, LRRC37A16P, ENSG00000267472, WIPI1, LINC01482, ENSG00000288605,
ENSG00000266501, AC103809.1, UBALD2, MIR636, ENSG00000267506, AC021683.6, RNU1-80P, AC022966.1, AC100791.2, LMTK1, MIR1250, PVALEF, NDUFAF8, AC110285.5, PCYT2, SIRT7, PYCR1, MIR6787, SECTM1, AC132938.6, WDR45B, ENSG00000279613, QTGAL, THOC1, ENSG00000263884,
COLEC12, AP002478.2, L3MBTL4, LINC00668, IMPA2, ENSG00000289550, AFG3L2, RNMT, MIMS1, TTC39C-AS1, ZNF521, AC104985.1, LOC124904288, LOXHD1, ST8SIA5, ST8SIA5-DT, PIAS2, KATNAL2, HDHD2, IER3IP1, ENSG00000267228, ENSG00000279250, ACAA2, SCARNA17, ENSG00000252139,
ENSG00000267322, RAB27B, ZNF532, SEC11C, RAX, PMAIP1, SOCS6, AC090398.2, DIPK1C, ENSG00000279811, KCNG2, POLRMT, MISP, PRTN3, KISS1R, RNU6-2, ABCA7, FAM174C, ENSG00000248015, GAMT, C19orf25, AC012615.4, AC012615.1, CSNK1G2, AP3D1,
DOT1L, LINGO3, AC005258.2, TIMM13, AC006538.4, SLC39A3, ENSG00000267001, NCLN, CACTIN-AS1, ENSG00000280247, SH3GL1, FUT6, CAPS, AC104532.2, RFX2, ACSBG2, MLLT1, GTF2F1, ENSG00000214347, MIR6790, KANK3, ZNF699, ZNF177, ZNF121, ZNF561,
ZNF561-AS1, ZNF562, PPAN, PPAN-P2RY11, EIF3G, S1PR5, MIR1238, CDKN2D, MIR6793, SPC24, ENSG00000267174, ZNF491, AC008543.5, ENSG00000213297, ZNF625, GET3, AC018761.2, FARSA, ENSG00000267598, MRI1, DDX39A, LOC124904643, CPAMD8, MYO9B, AC010463.3,
PGLS, PGLS-DT, MPV17L2, HOMER3, ENSG00000269019, ZNF253, ENSG00000267383, ZNF737, ZNF431, MTDHP4, LINC01224, LINC00662, LINC02987, VSTM2B, C19orf12, ENSG00000289030, AC008507.2, TDRD12, AC008736.2, ZNF599, HPN, FAM187B, ENSG00000289845, FFAR2, LIN37,
LRFN3, COX7A1, ENSG00000267142, AC092295.1, ZNF260, ZNF382, ZNF850, ZNF850-DT, ZNF781, YIF1B, KCNK6, AC005625.1, CAPN12, RINL, ZFP36, SUPT5H, LGALS13, ENSG00000187534, LTBP4, ACTMAP, CYP2T1P, B9D2, ATP1A3, ENSG00000285505, ENSG00000268643,
TMEM145, ZNF226, AC138470.2, ZNF296, ERCC2, RSPH6A, IGFL2-AS1, ENSG00000269151, AC093503.2, ARHGAP35, MEIS3, SLC8A2, EHD2, SNORD23, HSD17B14, NUCB1, NUCB1-AS1, PTH2, SNORD35B, MIR4749, AC018766.1, SHANK1, KLK11, ZNF175, ENSG00000289967
